Organism: Homo sapiens
Source: Harmonizome dataset GO Biological Process Annotations 2023
Set type: biological process
Association: gene-biological process associations from curated gene annotations
Measurement: association by literature curation

Genes (141):
- ALPK2 (alpha kinase 2)
- AMER1 (APC membrane recruitment protein 1)
- AMER2 (APC membrane recruitment protein 2)
- AMFR (autocrine motility factor receptor)
- ANKRD6 (ankyrin repeat domain 6)
- APC (APC regulator of Wnt signaling pathway)
- APC2 (APC regulator of Wnt signaling pathway 2)
- APCDD1 (APC down-regulated 1)
- APOE (apolipoprotein E)
- AXIN1 (axin 1)
- AXIN2 (axin 2)
- BICC1 (BicC family RNA binding protein 1)
- BMP2 (bone morphogenetic protein 2)
- CAV1 (caveolin 1)
- CBY1 (chibby 1, beta catenin antagonist)
- CCDC88C (coiled-coil and HOOK domain protein 88C)
- CCL14 (C-C motif chemokine ligand 14)
- CER1 (cerberus 1, DAN family BMP antagonist)
- CHD8 (chromodomain helicase DNA binding protein 8)
- CITED1 (Cbp/p300 interacting transactivator with ED-rich tail 1)
- CSNK1A1 (casein kinase 1 alpha 1)
- CSNK1A1L (casein kinase 1 alpha 1 like)
- CTNNBIP1 (catenin beta interacting protein 1)
- CTNND1 (catenin delta 1)
- CXXC4 (CXXC finger protein 4)
- CYLD (CYLD lysine 63 deubiquitinase)
- DAB2 (DAB adaptor protein 2)
- DAB2IP (DAB2 interacting protein)
- DACT1 (dishevelled binding antagonist of beta catenin 1)
- DACT3 (dishevelled binding antagonist of beta catenin 3)
- DDIT3 (DNA damage inducible transcript 3)
- DKK1 (dickkopf Wnt signaling pathway inhibitor 1)
- DKK2 (dickkopf Wnt signaling pathway inhibitor 2)
- DKK3 (dickkopf Wnt signaling pathway inhibitor 3)
- DKK4 (dickkopf Wnt signaling pathway inhibitor 4)
- DKKL1 (dickkopf like acrosomal protein 1)
- DRAXIN (dorsal inhibitory axon guidance protein)
- EMD (emerin)
- FRMD8 (FERM domain containing 8)
- FRMD8P1 (FERM domain containing 8 pseudogene 1)
- FRZB (frizzled related protein)
- FUZ (fuzzy planar cell polarity protein)
- FZD6 (frizzled class receptor 6)
- GLI1 (GLI family zinc finger 1)
- GLI3 (GLI family zinc finger 3)
- GPI (glucose-6-phosphate isomerase)
- GRB10 (growth factor receptor bound protein 10)
- GREM1 (gremlin 1, DAN family BMP antagonist)
- GSK3A (glycogen synthase kinase 3 alpha)
- GSK3B (glycogen synthase kinase 3 beta)
- HDAC1 (histone deacetylase 1)
- HECW1 (HECT, C2 and WW domain containing E3 ubiquitin protein ligase 1)
- HIC1 (HIC ZBTB transcriptional repressor 1)
- HMGXB4 (HMG-box containing 4)
- IGFBP1 (insulin like growth factor binding protein 1)
- IGFBP2 (insulin like growth factor binding protein 2)
- IGFBP4 (insulin like growth factor binding protein 4)
- IGFBP6 (insulin like growth factor binding protein 6)
- INVS (inversin)
- JADE1 (jade family PHD finger 1)
- KREMEN1 (kringle containing transmembrane protein 1)
- LATS1 (large tumor suppressor kinase 1)
- LATS2 (large tumor suppressor kinase 2)
- LIMD1 (LIM domain containing 1)
- LMBR1L (limb development membrane protein 1 like)
- LRP1 (LDL receptor related protein 1)
- LRP4 (LDL receptor related protein 4)
- LZTS2 (leucine zipper tumor suppressor 2)
- MAD2L2 (mitotic arrest deficient 2 like 2)
- MCC (MCC regulator of Wnt signaling pathway)
- MDFI (MyoD family inhibitor)
- MDK (midkine)
- MLLT3 (MLLT3 super elongation complex subunit)
- NHERF1 (NHERF family PDZ scaffold protein 1)
- NKD1 (NKD inhibitor of Wnt signaling pathway 1)
- NKD2 (NKD inhibitor of Wnt signaling pathway 2)
- NKX2-5 (NK2 homeobox 5)
- NOG (noggin)
- NOTUM (notum, palmitoleoyl-protein carboxylesterase)
- NPHP3 (nephrocystin 3)
- NPHP4 (nephrocystin 4)
- NXN (nucleoredoxin)
- OTUD5 (OTU deubiquitinase 5)
- PFDN5 (prefoldin subunit 5)
- PRICKLE1 (prickle planar cell polarity protein 1)
- PRKN (parkin RBR E3 ubiquitin protein ligase)
- PTPRO (protein tyrosine phosphatase receptor type O)
- PTPRU (protein tyrosine phosphatase receptor type U)
- RACK1 (receptor for activated C kinase 1)
- RBMS3 (RNA binding motif single stranded interacting protein 3)
- RBX1 (ring-box 1)
- RNF213 (ring finger protein 213)
- RNF43 (ring finger protein 43)
- RUVBL2 (RuvB like AAA ATPase 2)
- SDHAF2 (succinate dehydrogenase complex assembly factor 2)
- SFRP1 (secreted frizzled related protein 1)
- SFRP2 (secreted frizzled related protein 2)
- SFRP4 (secreted frizzled related protein 4)
- SFRP5 (secreted frizzled related protein 5)
- SHISA2 (shisa family member 2)
- SHISA6 (shisa family member 6)
- SIAH2 (siah E3 ubiquitin protein ligase 2)
- SNAI2 (snail family transcriptional repressor 2)
- SOST (sclerostin)
- SOSTDC1 (sclerostin domain containing 1)
- SOX13 (SRY-box transcription factor 13)
- SOX17 (SRY-box transcription factor 17)
- SOX2 (SRY-box transcription factor 2)
- SOX30 (SRY-box transcription factor 30)
- SOX9 (SRY-box transcription factor 9)
- STK11 (serine/threonine kinase 11)
- STK3 (serine/threonine kinase 3)
- STK4 (serine/threonine kinase 4)
- TAX1BP3 (Tax1 binding protein 3)
- TCF7L2 (transcription factor 7 like 2)
- TLE1 (TLE family member 1, transcriptional corepressor)
- TLE2 (TLE family member 2, transcriptional corepressor)
- TLE3 (TLE family member 3, transcriptional corepressor)
- TLE4 (TLE family member 4, transcriptional corepressor)
- TLE5 (TLE family member 5, transcriptional modulator)
- TLE6 (TLE family member 6, subcortical maternal complex member)
- TLE7 (TLE family member 7)
- TMEM131L (transmembrane 131 like)
- TMEM170B (transmembrane protein 170B)
- TMEM278 (transmembrane protein 278)
- TMEM64 (transmembrane protein 64)
- TMEM88 (transmembrane protein 88)
- TPBG (trophoblast glycoprotein)
- TPBGL (trophoblast glycoprotein like)
- TRABD2A (TraB domain containing 2A)
- TRABD2B (TraB domain containing 2B)
- TSC2 (TSC complex subunit 2)
- TSKU (tsukushi, small leucine rich proteoglycan)
- UBAC2 (UBA domain containing 2)
- VGLL4 (vestigial like family member 4)
- WIF1 (Wnt inhibitory factor 1)
- WNT11 (Wnt family member 11)
- WNT5A (Wnt family member 5A)
- WWOX (WW domain containing oxidoreductase)
- WWTR1 (WW domain containing transcription regulator 1)
- ZNRF3 (zinc and ring finger 3)

Gene set: negative regulation of Wnt signaling pathway
Any process that stops, prevents, or reduces the frequency, rate or extent of the Wnt signaling pathway. (Gene Ontology, GO_0030178)
Link: http://amigo.geneontology.org/amigo/term/GO_0030178
